# Myog

Organism: Mus musculus
Source: miEAA, TransmiR Transcription factors precursor

microRNAs (302):
mmu-mir-10b, mmu-mir-5619, mmu-mir-1953, mmu-mir-6931, mmu-mir-8095, mmu-mir-5618, mmu-mir-1843a, mmu-mir-3960, mmu-mir-1945, mmu-mir-7662, mmu-mir-6902, mmu-mir-6369, mmu-mir-125b-1, mmu-mir-7665, mmu-mir-499, mmu-mir-3058, mmu-mir-761, mmu-mir-5615-2, mmu-mir-6959, mmu-mir-6967-1, mmu-mir-3618, mmu-mir-7219, mmu-mir-8108, mmu-mir-6911, mmu-mir-24-2,
mmu-mir-7115, mmu-mir-6345, mmu-mir-7243, mmu-mir-7019, mmu-mir-1a-1, mmu-mir-7035, mmu-mir-12187, mmu-mir-7648, mmu-mir-6394, mmu-mir-7004, mmu-mir-6929, mmu-mir-692-1, mmu-mir-6407, mmu-mir-185, mmu-mir-7078, mmu-mir-7055, mmu-mir-6943, mmu-mir-687, mmu-mir-5709, mmu-let-7a-2, mmu-mir-32, mmu-mir-5123, mmu-mir-7044, mmu-mir-8115, mmu-mir-148a,
mmu-mir-351, mmu-mir-6999, mmu-mir-3075, mmu-mir-6937, mmu-mir-1249, mmu-mir-7039, mmu-mir-8116, mmu-mir-3083b, mmu-mir-6958, mmu-mir-6976, mmu-mir-3084-1, mmu-mir-7647, mmu-mir-1928, mmu-mir-7656, mmu-mir-7653, mmu-mir-7676-1, mmu-mir-1190, mmu-mir-1947, mmu-mir-8111, mmu-mir-7212, mmu-mir-133a-1, mmu-mir-6367, mmu-mir-30e, mmu-mir-138-2, mmu-mir-546,
mmu-mir-1901, mmu-mir-3097, mmu-mir-7667, mmu-mir-6933, mmu-mir-12196, mmu-mir-7023, mmu-mir-6977, mmu-mir-1968, mmu-mir-12186, mmu-mir-5099, mmu-mir-6995, mmu-mir-6901, mmu-mir-1961, mmu-mir-1291, mmu-mir-6398, mmu-mir-5624, mmu-mir-5125, mmu-mir-210, mmu-mir-30c-1, mmu-mir-5126, mmu-mir-6996, mmu-mir-6236, mmu-mir-7022, mmu-mir-1907, mmu-mir-6987,
mmu-mir-7027, mmu-mir-3067, mmu-mir-350, mmu-mir-1893, mmu-mir-8119, mmu-mir-7000, mmu-mir-7650, mmu-mir-7020, mmu-mir-378a, mmu-mir-7654, mmu-mir-100, mmu-mir-700, mmu-mir-7045, mmu-mir-6920, mmu-mir-143, mmu-mir-1967, mmu-mir-30a, mmu-mir-5620, mmu-mir-7093, mmu-mir-705, mmu-mir-7066, mmu-mir-6910, mmu-mir-1a-2, mmu-mir-1306, mmu-mir-7220,
mmu-mir-6997, mmu-mir-6907, mmu-mir-5046, mmu-mir-12181, mmu-mir-7036b, mmu-mir-7052, mmu-mir-128-1, mmu-mir-7235, mmu-mir-6954, mmu-mir-762, mmu-mir-6340, mmu-mir-1929, mmu-mir-486a, mmu-mir-339, mmu-mir-133a-2, mmu-mir-137, mmu-mir-760, mmu-mir-6921, mmu-mir-1966, mmu-mir-7051, mmu-mir-7237, mmu-mir-6982, mmu-mir-6540, mmu-mir-3094, mmu-mir-6917,
mmu-mir-709, mmu-mir-503, mmu-mir-1843b, mmu-mir-486b, mmu-mir-6374, mmu-mir-7651, mmu-mir-1943, mmu-mir-691, mmu-mir-466q, mmu-mir-2861, mmu-mir-191, mmu-mir-7077, mmu-mir-3971, mmu-mir-6418, mmu-mir-8097, mmu-mir-1191b, mmu-mir-12185, mmu-mir-7043, mmu-mir-8120, mmu-mir-12197, mmu-mir-1981, mmu-mir-3095, mmu-mir-6919, mmu-mir-7032, mmu-mir-206,
mmu-mir-6984, mmu-mir-101c, mmu-mir-5131, mmu-mir-6371, mmu-mir-8107, mmu-mir-7226, mmu-mir-6403, mmu-mir-133b, mmu-mir-7005, mmu-mir-322, mmu-mir-7681, mmu-mir-23a, mmu-mir-208b, mmu-mir-6952, mmu-mir-345, mmu-mir-6897, mmu-mir-7079, mmu-mir-6953, mmu-mir-338, mmu-mir-1892, mmu-mir-12201, mmu-mir-7015, mmu-mir-6988, mmu-mir-7663, mmu-mir-697,
mmu-mir-128-2, mmu-mir-7687, mmu-mir-145a, mmu-mir-7240, mmu-mir-27a, mmu-mir-3074-2, mmu-mir-6926, mmu-mir-3473a, mmu-mir-1192, mmu-mir-1933, mmu-mir-7080, mmu-mir-151, mmu-mir-101b, mmu-mir-33, mmu-mir-7076, mmu-mir-3473g, mmu-mir-7660, mmu-mir-3100, mmu-mir-7688, mmu-mir-8093, mmu-mir-6898, mmu-mir-203, mmu-mir-140, mmu-mir-8091, mmu-mir-6994,
mmu-mir-704, mmu-mir-5122, mmu-mir-103-2, mmu-mir-6905, mmu-mir-8102, mmu-mir-3087, mmu-mir-12191, mmu-mir-7671, mmu-mir-6899, mmu-mir-3092, mmu-mir-7118, mmu-mir-7689, mmu-mir-6951, mmu-mir-7213, mmu-mir-12203, mmu-mir-7009, mmu-mir-6347, mmu-mir-8114, mmu-mir-3065, mmu-mir-7061, mmu-mir-22, mmu-mir-1941, mmu-mir-5129, mmu-mir-7040, mmu-mir-1964,
mmu-mir-190a, mmu-mir-6990, mmu-mir-3076, mmu-mir-1963, mmu-mir-7001, mmu-mir-708, mmu-mir-491, mmu-mir-3569, mmu-mir-7065, mmu-mir-3082, mmu-mir-8113, mmu-mir-6930, mmu-mir-298, mmu-mir-12180, mmu-mir-7090, mmu-mir-6922, mmu-mir-6896, mmu-mir-26a-1, mmu-let-7c-2, mmu-mir-3108, mmu-mir-6998, mmu-mir-5100, mmu-mir-26a-2, mmu-mir-5134, mmu-mir-7074,
mmu-mir-6967-2, mmu-mir-1b, mmu-mir-7026, mmu-mir-7068, mmu-let-7b, mmu-mir-7037, mmu-mir-425, mmu-mir-688, mmu-mir-148b, mmu-mir-8106, mmu-mir-5623, mmu-mir-1224, mmu-mir-6916, mmu-mir-3112, mmu-mir-6391, mmu-mir-3073a, mmu-mir-877, mmu-mir-6923, mmu-mir-671, mmu-mir-5104b, mmu-mir-12194, mmu-mir-6962, mmu-mir-1902, mmu-mir-3089, mmu-mir-8092,
mmu-mir-7021, mmu-mir-296
